# heparan sulfate 6-sulfotransferase activity

Organism: Gallus gallus
Source: Gene Ontology annotations
Aspect: molecular function
Evidence codes: IBA biological aspect of ancestor; IEA electronic annotation; ISS sequence or structural similarity

Catalysis of the reaction: alpha-D-glucosaminyl-[heparan sulfate](n) + 3'-phosphoadenylyl sulfate = 6-sulfo-alpha-D-glucosaminyl-[heparan sulfate](n) + adenosine 3',5'-bisphosphate + H+.

Genes annotated directly (3):
- A0A8V0XQM5: enables, IBA; IEA
- HS6ST1 (heparan sulfate 6-O-sulfotransferase 1): enables, ISS; IBA; IEA
- HS6ST2 (heparan sulfate 6-O-sulfotransferase 2): enables, ISS; IBA; IEA

Identifier: GO:0017095
Synonyms: heparan sulfate 6-O-sulfotransferase activity; heparan sulphate 6-O-sulphotransferase activity
Parent terms: is a heparan sulfate sulfotransferase activity
